KLF10 (KLF transcription factor 10) (part 3 of 3)
Homo sapiens, TFLink, small- and large-scale evidence

Targets, continued:
ESS2, PDAP1, MCOLN1, PRTG, NEU3, TSLIG3B, TSSK6, SLC30A5, CCNG1, MARK3, MAN1A2, PGM2L1, PTTG1IP, GTF3C4, ENDOV, CCDC43, MTMR4, CCNB1, PLAGL2, SNAPC4, WASHC2A, HJURP, MAN2B2, ZFR, ACSS2,
MED6, MAN1C1, ASCC2, TRAF6, KDSR, THEM4, ADGRG3, INPP5F, MACROD1, CDK18, TIGD1, TEAD1, SHARPIN, RPL37A, SLC35B4, MRPS6, NADK, SELENOH, ZNF778, SLC4A11, ABCD4, PPP6R3, ZHX3, MCF2L, STRIP1,
PKP2, MAP7D1, NDUFA5, TAB1, PARP9, LRCH4, TTC5, ERO1B, PER2, ADCK1, GNMT, FANCA, SALL1, CDK5, OPA1, PRMT2IP, TOMM5, KCNN3, SSB, MTHFSD, MTPN, PLEKHA3, FOSL1, TLE3, SMARCA4,
PCED1A, RBMS1, PEX16, FADS1, AAK1, SAMD12, MRTFB, COLEC11, MEGF6, ECI1, FAM43B, C19orf53, GPHRB, HRH3, PTPRH, GPSM2, VAMP8, WASF2, SLC7A11, HIGD2B, C7orf25, NOL7, KCTD10, ATP5MG, KLHL20,
IFT25, ZNF821, N4BP2L1, PLEKHO2, SERF2, RHBDD3, MAP4K3, PPFIA3, ID1, ARMC9, BCS1L, FZD6, ANKRD13C, ZFP62, MAP2K1, DNAJC19, STXBP1, RGN, PUS1, ZNF180, ZCCHC7, SMIM7, PTPN11, RNGTT, MADCAM1,
NSD1, KLLN, PPIL6, NR1H3, ATOSA, BORCS5, RFX1, SAP18, DERPC, ACOX2, RWDD4, TSPAN10, STARD3, ATG7, CASTOR2, PTRHD1, MAGED2, SLC35B1, ALG14, PNPLA4, CELF3, USP11, PCDH9, XIAP, RPE,
LATS2, DHX36, NUP88, TRIM28, ESRP1, KLHL7, SEC16A, SLC25A20, SNF8, MEF2D, RAD51B, RPS12, HERPUD1, POLR2G, NUBP1, WDR59, SCG3, CXCL17, ITGB2, YIPF5, GLT8D1, HOOK1, ZNF700, FBXO31, CT62,
HBP1, HARBI1, DFFA, PROKR1, DEDD, RNF115, CAPN10, DVL3, RMI1, TXNIP, CABIN1, FRAT1, HIVEP3, TOR1AIP1, UBR2, LEMD3, UIMC1, EPG5, PAICS, ATP5MC2, TOB1, PUS3, MYH9, PABPC1L, WDR55,
SOWAHC, C1orf159, GPR37, FPGT, TBL1X, POM121C, FAM168A, TAF15, TERF1, ZNF580, EPRS1, CCDC28A, DNAJA1, EDF1, OBI1, RECQL4, WDR87, AIMP1, EXOSC6, TP53I3, MRPL27, MIB1, COPS7B, APIP, TPK1,
BAIAP2, ATP6V1C1, S100P, C17orf75, ATP8B3, ZNF655, LOC102724594, ZNF34, ZNF764, ARMC10, CYB5B, C1GALT1C1, DLG2, POLN, S100A2, DDX6, ANKIB1, DHRS12, PSMD1, RNF19A, N4BP3, MAP3K13, TJAP1, NDUFAF6, RCAN1,
LASP1, HAUS6, PPP3CB, OSER1, TBC1D17, CARD8, BACE1, KNOP1, DYM, UBFD1, EMC9, SYF2, TNFRSF10B, GOSR1, UBXN2A, PPID, PRRT2, MAZ, ACAA2, FN3KRP, LGR5, MBD5, ATG16L1, MTNAP1, ZNF48,
STX3, WDR27, ACBD7, ZNF691, C1D, CHEK2, KNTC1, ACIN1, PABIR3, RPH3AL, SYNGR2, ASXL2, GMFB, ZNF470, RPAIN, SAMD4A, SP100, RPL22L1, CARS2, VIPR1, LIN54, PIGG, USP1, DNASE1L2, ZNF860,
HACL1, TDRKH, LRRC75B, KPNA1, TRMT10A, MAP3K11, GOT1, PPM1B, BDH2, PRRT1, CAPG, NUDT8, APLP2, DDX5, EIF2A, MNMIP1, CAMK4, BCL7C, POLR2J3, SNRPF, ZNF112, CREB5, SPATA20, SAP130, NAP1L4,
DHX38, ABT1, ORMDL3, SUGP2, VPS29, DDX11, ACTR3, MPHOSPH10, CCNDBP1, CCDC157, HEATR6, WWC2, NUP214, TMEM205, KLHDC4, ZNF496, ZNF280D, AAMDC, KIAA0232, ZNF787, SMIM20, COMMD6, ZNF766, PGAP2, DYNLL1,
SCAPER, OCIAD1, GBF1, RTKN, DMAC2, APOOL, RNF19B, JMY, ZNF526, DDIAS, ANAPC16, TDG, PEX3, XPO7, ZNF284, PNN, TTC33, TTC4, FER, KIAA1191, AP3B2, PFN2, TOLLIP, MAP2K3, B3GNT4,
TBCK, BAG5, ARL13B, GPS1, TBC1D12, DCAF13, DPH2, CHCHD7, CBX8, TBC1D23, ZC3H11A, UQCRQ, DKK1, USP47, UBE2G1, WDR62, CDK11A, LMAN2L, YY1AP1, TRAF2, RPL7L1, FLAD1, PIGT, GAS2L3, RUSF1,
LRPAP1, SOX7, SDK2, UTP11, MPC2, TSC2, TRAPPC2, PELI2, TMED7, ARL6IP5, FBXL20, SMAD5, IRAK4, SREK1, SLC25A32, MLF2, FUNDC2, SNRPE, RDH10, ZNF606, ATG2A, VHL, ZNF248, CEP89, CENPL,
DNAJB9, VPS53, CCDC125, SLC12A6, IRF1, HGD, MRPL37, MAPK6, NCSTN, ZNF224, FGFR4, PPARGC1A, PRKCSH, SNRPD1, LYSMD2, CDV3, AQR, SLC39A13, PDHX, SLCO2A1, SDF4, FKBP3, POLQ, CCNC, EIF4EBP2,
EHMT1, DPP3, DCLRE1B, MEMO1, SUV39H2, AP4B1, PPHLN1, C3orf86P, PROSER3, RPL4, CNNM2, IMMP1L, ZNF793, PSKH1, TFPT, SHPK, ZNF600, TIGD5, MOB4, MARS1, ING5, ATP7B, LRRC40, EFEMP2, TOP2A,
CSRP1, LMBRD1, PLD6, CWC15, RAB40B, ZCCHC8, PES1, ECE1, RCC1, FASTKD4, QRSL1, SRP14, ABHD14A, SLC30A1, LPIN3, IER2, SOS2, ZNF552, TRNAU1AP, CD164, SERTAD3, LIG4, LRSAM1, STMN1, KLHL11,
TMEM232, CD59, GOLT1B, CIAO2A, ZNF33B, SLC9A6, ZNF302, UFM1, MAPK8IP3, AASDHPPT, MICU2, SIRT7, CTC1, CIAO2B, MTCL1, DKKL1, FAM117B, RBM10, PDCD7, KIT, SLC7A8, DDX51, SMG1, C2CD2L, TRIM24,
DDIT3, FAM117A, ARGLU1, ST13, TWNK, PHACTR4, USP15, ELP3, E2F4, NCOA7, TFB1M, NEMP1, FARSA, VPS37C, NOP16, PEX11A, RPS10, TRMU, EXOSC9, TM2D1, RRP1B, CARM1, PPP1R12B, SRCAP, LMLN,
DSCC1, TUFT1, LCA5L, OXSM, PSMD12, RABGEF1, GPSM3, SPPL2A, HABP4, ETNK1, PPP6C, CFAP263, LGI4, ZNF14, DDX49, RAF1, PAFAH2, RPS6KA1, PAAF1, RBMX, NCOA5, IFT88, SMC3, SLC5A3, PRKD2,
POFUT4, U2AF1L4, TRMT13, WDR25, SLF2, ARL2, REXO4, GFM2, DLX2, DENND3, SNAP91, EMP1, NDUFA3, SRGAP1, ZNF397, SCNM1, USPL1, HSPA4, R3HCC1L, ABHD18, HTR3A, ANGPTL8, USP21, NDUFAF2, ANLN,
XRRA1, MAST4, METTL25, TMEM200A, ESR2, PSENEN, ARSK, EEF1AKMT1, ABHD6, EFCAB7, DTX3L, HGS, CCNG2, MDH1, NDUFS8, CHCHD10, RNF4, RDH14, FMC1, KMT2B, VCP, POLR2I, DGLUCY, CUEDC2, IPO11,
ITSN1, NOL9, SELENOF, CHMP2A, CNOT6, KLF15, GRAMD1A, NTN4, PMF1, RASSF1, UROD, PPAT, UACA, ACAT1, NPAT, CCDC163, ATG10, ESRRB, PURG, BHLHA15, ZNF862, DIAPH3, CBX3, CCZ1, PTPRA,
IMP4, CARD10, PMP22, TMEM50B, TTLL4, SFT2D2, ZNF765, ZNHIT6, NDUFA9, TDRP, NT5C, KMT2D, HIF1AN, REPS1, FBXO27, ZNF12, KIN, RAB5IF, MED1, RBM12B, SETDB1, SLC52A2, IWS1, KLF10, CYTH1,
SLC71A2, CENPK, GPCPD1, PRKAB1, HSP90AA1, DEPDC1, ZNF593, THOC5, ATP5F1A, RAB3GAP1, PANK1, RNF38, PPARD, SLC25A12, COPZ1, TDRD3, NLK, NDUFAF7, MT1X, PDGFA, RIOK1, YARS2, TRAIP, PPP1R9B, SF3B3,
ORMDL2, NUDT21, ATPSCKMT, RPIA, TMX4, MIDN, HSBP1, CTDSP1, TFAP2A, RRAGC, NCEH1, STAT1, NIP7, KPNA3, ALDH1L1, VGLL4, TOP1MT, GOSR2, DIAPH1, LARGE2, AKAP8L, CCNT1, PLEKHG4B, SELENOW, APOA2,
ZMYND19, STRADB, UBE2H, FKSG59, NOC3L, MAP3K14, SH2D3A, SOX18, ZBTB16, BOD1, CYB5D2, E4F1, LPAR6, GNAI3, TMEM102, LRPPRC, SHISA5, BCKDHA, TRMT5, PSMD14, MRPL22, ZNF286B, SIRAL2, BCL2L12, RNASEH2C,
QRICH1, AHCYL2, DBNL, MRPL52, ABI1, TRAK2, RPL34, ARF4, PIAS3, ZCCHC4, EGFR, LRRC49, C3orf38, PTCH2, CLTC, FBXW5, SLC39A3, HNRNPH1, ITCH, RCN2, TMEM42, THTPA, SP3, EPC1, EPB41L5,
ZNF382, UNKL, RIOX1, PDE4A, SIKE1, ZNF646, UBP1, RHOD, SERPINF2, SYNJ1, LMNTD2, PRKCG, EYA3, TMEM33, ARVCF, C21orf58, CCND3, PAGR1, THRAP3, GPR146, ABHD17B, DHTKD1, TSPAN6, TFCP2, HDHD2,
SLC26A6, LARS1, TBPL1, TNNI3K, CDCA8, SLC3A2, PSMB4, RAD9B, FANCD2, CEP95, RLF, CNEP1R1, EIF4G2, SLC35H1, RIMOC1, SENP5, F3, ZNF331, ERH, NME1, PSME1, UBC, POLR3C, SSUH2, ZNF28,
COA8, PARP3, GLRX5, NFE2L1, MYG1, PRPF38A, SLC15A4, ARID1A, RNF10, HCFC1R1, PRR14, CBL, EIF3G, RIOX2, MLXIP, SPOUT1, TSACC, CDC42EP4, MAIP1, SSR4, ZBED11, C4orf46, ARMC5, PEX10, ROMO1,
YIPF3, RPL41, LARP4, MYO18A, PROC, MUTYH, CHP1, TSR1, KRABD4, NEDD4L, MXD3, CYRIB, ZNF572, TRIM41, DPYSL2, POP4, TBC1D15, CFL1, ACP6, CHTF8, DOP1A, WASHC3, SNRNP200, NFAT5, PIERCE1,
PHKG2, YARS1, NNT, NDUFS4, COG7, PPP2R5E, UBA5, ODR4, CYB561A3, STRADA, GORASP2, ELOB, DNAJC25-GNG10, MUL1, COG6, PCNT, CRY2, DNAJB5, CACUL1, DHRS13, SDHD, FAAP100, MRPS2, FAM162A, AMT,
ADPRHL1, RAB14, KLHDC10, UGGT1, DR1, PMS1, CES1, TEPSIN, ACER3, HDHD5, TMEM170B, DDB2, MTG1, MED20, DHX34, ZNF749, E2F2, XAB2, EIF2B5, PPP2CB, DCPH1, NF1, GDPGP1, HIBADH, CISD2,
THBS3, DNAJC7, AURKAIP1, HEATR5B, SSR3, RUMY1, TMEM267, ILF3, FYTTD1, ZNF212, GATB, UBTF, ORC1, YWHAG, TMEM255A, TBC1D2, AK1, AMZ2, ZNF41, DTWD1, GDAP1, MYADM, ARFGAP1, NOLC1, XRCC3,
CCDC77, SYT12, RNF113A, TRIP10, RPA2, UPK3BL1, DKC1, GTF2A2, STARD10, C2orf69, FBXO48, GSK3A, SNRPG, ZBTB45, TM9SF1, FRMD6, LOX, RICTOR, TRIQK, KDELR1, ROGDI, LSM11, SNX16, GGA3, ZNF747,
CNKSR3, EIF4E, EVI5, CCDC66, TMEM128, ZFYVE19, CALCR, LZTS3, RNF168, ZNF410, SLC6A13, B9D1, ANKRD11, RAPGEF3, ZKSCAN3, TARBP2, LRATD2, SIAE, HSPA9, FAM110A, SPTY2D1, ADGRF3, MRPS5, MEPCE, RTF2,
ZNF627, CHCHD1, SQSTM1, DDX50, UPF2, STOML1, ALG1, LZTFL1, ATN1, PHF3, ZNF136, GIPC2, MRPL24, SAP30L, SLC30A7, UBR3, CDK11B, PSMG1, CEBPG, CHCT1, RGS12, ANXA6, IFT20, KIFC3, BCL2L11,
NDUFS2, HCFC2, ZZEF1, AAGAB, CTNNA1, COX6B1, ARFRP1, RBFOX2, ERCC6L2, CYREN, PITHD1, OGA, HSPA1A, DHX9, CHMP2B, ZNF337, ELAVL1, RPL11, CDS2, ZBTB35, MDH1B, SLC1A4, RNF167, ARC, CPSF4,
MYCBP2, PHIP, ZNF101, SUOX, PTPN14, C1orf53, USP10, FOXQ1, HLA-DMA, PABPC4, POC1B, MEA1, PPM1K, HERPUD2, NUTF2, HM13, INTS1, DDR1, MICOS13, NMT2, FDPS, RPL36A, UCK1, MAX, GMEB1,
NR2F1, TAB2, POLE3, NME6, PAN2, E2F5, ITPR2, RPS6KA2, LRGUK, GOPC, SCUBE1, NPIPB2, SORBS2, WDR24, SESN1, SMARCAD1, PKM, CMSS1, ITIH3, LYSET, SPDL1, SRRD, OTUB2, KXD1, JUP,
EXOC5, AEBP2, HAUS1, GSTZ1, EDC4, LYST, LANCL2, FABP3, HOMER1, LFNG, EMX2, PBX2, KLF13, EME2, VPS28, CYBA, SEMA6A, CFAP69, DENND6A, USP12, NR1D2, NAMPT, ZNF426, PRPF40A, KAZALD1,
HTATSF1, MYO1F, ADRA1B, PISD, MYBL1, INHBE, COQ5, SECISBP2L, ISCA1, TGFBI, MPP3, ELOC, UQCC1, SLC22A23, CPNE1, NUDT12, ARMH3, ZNF121, SMARCAL1, TDP1, UPRT, SRRM3, SEC61G, CHD2, RAB29,
BARD1, DPH7, SAC3D1, SLC25A45, PPP1R18, PSMD13, ERBB2, KRAS, FCHO2, HNRNPD, PPIB, SDF2, RAD50, TBC1D22B, ZNF223, HILPDA, ARL6IP4, ZSCAN9, FRS2, IER3, STK36, AP1B1, ZC2HC1A, TFR2, NUF2,
LRTOMT, ZNF25, MMP11, CCDC6, RIPK4, SFXN2, KMT2C, TCTA, NDUFC1, ZNF598, B4GAT1, IPO8, TRMT1, ANKS3, BCL9, PER1, PPFIBP2, C6orf89, PEX6, MAP2K5, OTUD6B, HAUS2, POU2F1, PUM3, STIL,
METTL2B, OLA1, TRAFD1, ZMYM4, THAP11, VSNL1, SUMO2, DCTN1, NAA35, MAPKAPK5, ZNF432, SLC25A33, TYW1, BRIX1, GFUS, LIN52, PPM1J, IRF2BP2, RRM1, CHD6, TMEM256-PLSCR3, TMEM192, HPS6, SLC38A12, CPAP,
MORN1, SAMD8, CASP3, CUL4B, TIGD3, NUMBL, CDKN3, RAB11FIP2, SLC44A1, PYROXD1, TENT5C, MCM2, PCNP, ZNF664, NFYC, TMEM60, PRSS27, PELI1, PRRC1, CRIP2, CFAP410, EMILIN2, RAVER1, RPL10A, ASL,
KCNQ2, FAM193A, PML, NUDT9, SUPT4H1, BTAF1, AGTPBP1, GLE1, ATXN3, TBL3, PGGT1B, WDR33, SCO1, SPTBN4, OSBPL1A, ARPC3, KIF1B, TMEM63B, PTMA, H2AC6, SGTA, UBL4A, FDX2, EPS15, RB1CC1,
PEX7, PICK1, ABAT, SPATA2, CDK5RAP2, STAM2, COQ8B, COL4A4, TMED1, OMA1, G6PD, PTGES3L, ADSS2, CDC14B, SERPINF1, LRRC57, RHCE, NCR3LG1, MAF, EFCAB14, ARPC2, CD70, MTX2, ADAM22, RPAP3,
FBXO9, DYNC2H1, AP2A1, CLASRP, NELFCD, SRFBP1, DTNA, SARNP, TRIP13, PJA2, NBPF12, DNAAF4, HDAC3, ADH4, ESPL1, ANXA2, GPR108, UBE2F-SCLY, STAT2, TPR, ZNF589, RNF5, TANK, TM4SF5, FANCG,
SEC24C, WDTC1, MKLN1, PKN2, QRFPR, ZNF451, SIRT3, TOMM34, DCLRE1C, DHCR7, SCFD2, LYSMD1, CXCL8, DHODH, NFATC2IP, MCUB, SMG9, C15orf40, ZNF500, SND1, RELB, CD55, PFN1, C8orf44, HSF2,
FAM13B, ZFAND5, ZNF37A, INHA, PKNOX1, SLC26A11, EXD2, PRKAA1, XRCC4, SEPHS1, HELQ, PCIF1, LIX1L, MICOS10-NBL1, DDAH2, ANGEL1, GDE1, TENT2, CAPNS1, CC2D1A, PIGN, DDX56, AHI1, NDUFS7, EVPL,
TAF6L, PDIA6, BRF1, HNRNPUL1, IDE, NSMCE3, MAP3K7, OAZ3, JUND, MET, ARRDC2, C16orf86, COQ2, GCFC2, SYNPO2, DDX47, CCNE1, TOP3A, RPA3, WDR31, ZNF579, ODAD4, AASS, NDUFB9, ATP11C,
CNTRL, TCIRG1, RHOBTB1, ZEB1, INTS10, DAZAP2, TPP2, HMCES, SLC19A2, PIM3, CRCP, FSAF1, AGAP3, STUM, NFKBID, CLPTM1L, MMUT, FOXA3, BFAR, CRTC2, DYNLRB1, RCC1L, FSCN1, WTAP, ZSCAN20,
PRCC, TMEM263, PLD3, TAMM41, BRME1, PSMC3, VAPB, ZC3H7A, CTDSPL2, TMEM209, FCF1, PPP2R5C, IARS2, TLCD3B, TBL2, NCBP1, TAOK2, TRIP12, ZNF165, ZNF334, VEZT, PLAG1, CHCHD4, MED26, RECQL,
ABLIM3, ZNF75A, SESN2, BLTP2, PITPNB, BTG3, CBR4, ZFPL1, SH3BP5L, POLR1E, TRIM35, HAUS3, PLCH1, PPP1R13B, RPS27, ZNF30, SCYL2, JMJD4, SUB1, KCNA6, CZIB, PDSS1, SKAP2, HNRNPF, UTP6,
SYT5, MRM2, ZNF740, ANKRD17, KLHDC2, MFGE8, ERLIN2, SNX5, CES2, TMEFF1, SPATA12, ZDHHC18, NPRL3, KPTN, RBX1, ELOF1, ZNF587, MMADHC, RARG, RPL18A, MLLT6, IST1, CYP51A1, CDC26, ARHGAP5,
STARD9, TRAPPC9, DIS3, PTPN6, DMC1, ATP2B4, ABCB7, FOXO4, RAI14, SSH3, RPL27, DRC3, RUSC1, C19orf38, C4orf33, RNF25, MRPL10, RAD9A, SLC20A1, TGFBR3, KIFBP, PPP5C, TTLL6, RPS9, C11orf65,
RBL2, UQCRH, PNKP, PLCXD1, CENPE, ZNF17, CCDC12, VAV2, MIS18BP1, PPP1R10, TAF5, ELF3, EIF4ENIF1, ITGB1, EXOC6B, USF1, SLC25A44, IQANK1, ADAT2, WNK3, PHLDA3, FAM8A1, UBE4A, HNRNPK, TEDC2,
RPS13, VWA1, ZBTB6, SOHLH2, PKD1, FAM135A, VPS37D, GRK4, CLPB, STAC2, BDP1, H3C1, IL5, GNB1L, LRRFIP1, TUT1, SLC16A10, BANP, MED24, AKAP11, PRIM2, TTC31, ALKBH1, RPRD1B, LHFPL5,
ALDOC, CCDC15, TASOR2, ACACA, LCORL, PLAA, ALG8, DUSP5, RPL8, COPB2, N4BP2L2, MRPL46, NAPB, DCBLD2, VPS50, ENKD1, NFX1, GNG4, PPM1D, ERP44, MC1R, ZNF417, SLC31A2, BAIAP2L1, MTRF1,
WDR5, USP43, PSMD4, TAF6, NOC2L, UMPS, FOSL2, PIP4K2B, SMIM12, METTL6, PRKD3, WDR11, CFAP46, CERS6, ST3GAL5, ZNF219, FOXO3, ZBTB26, HEMK1, PNPT1, PSMD7, INTS14, GPC1, SLC4A2, POGZ,
ZNF282, GSAP, NUP43, SPAG16, PRRC2A, ATP5MF, KIF3C, SH3BP1, EXOC4, TRAPPC4, ZCCHC10, TAF1C, CRACR2B, PPP2R3C, RBM5, LCA5, KREMEN1, GABPB1, PRADC1, TAF5L, GATC, KAT6B, USP9X, ATP6V1F, SMAD7,
MICALL1, DOCK4, ATP6AP1, HNRNPA3, ZNF543, SETD9, AFG3L2, TRIM56, AP4M1, KBTBD4, OPA3, RAD51, MLH1, DNMT3B, FBN2, SARAF, CSKMT, PLA2G4C, CHD8, NFKBIA, HAPSTR1, PHF14, CHAC2, POLR3H, EPHX2,
PSMG3, LENG1, HNRNPC, AGK, MRPS30, ARID1B, SEC11A, BAHCC1, NCAPG, FUT5, RPL13A, TPST2, TTC21A, ALG12, ZSCAN22, C6orf52, AP3D1, ATP6AP1L, SEC23IP, EEF1B2, TEX38, SELENOK, LRP6, ZNF548, SLC5A6,
PEF1, ATP13A4, NUDT2, MON1A, PPA2, MAEA, EIF3M, WIPF2, FRA10AC1, CPSF6, DHX29, PIGS, RPUSD4, TRIM32, NAXD, RAP2B, CDC42, MAPK7, GMEB2, DST, RCHY1, P4HA1, ZNF530, MOV10, CCDC28A-AS1,
NDUFB2, SUPT5H, PARP2, ZBTB11, BLOC1S5, CLIP1, HK2, LSR, ZNF697, DDX1, MRPL53, ZNF846, SZRD1, AP5Z1, COMMD4, PRELID3B, NR2F2, PTER, RPL31, PUS7L, SEPTIN8, RFX3, MANBAL, PTCD2, CAPRIN1,
MNT, STMN3, SEC63, FHOD1, CEBPB, CDC37, MAPKBP1, MSH3, ZFP14, RFC3, LIN7C, IFI30, AGPAT3, PAH, CLEC16A, ID3, DAPK1, TEX30, ERGIC3, TIAM2, PPP1R12C, MRPL13, SCRN2, GTF2A1, COMMD9,
SMCR8, COA1, YEATS4, PPP4R2, ATP2B1, HEATR5A, TMEM86A, SETD2, GPN2, RPL14, BUD23, IRF3, GNE, PIAS4, SLC35C1, CLN3, TMEM106C, SF1, TMEM18, NEU1, TUFM, TAP2, CERS5, APOL1, USP20,
ZDHHC1, AZIN1, TMEM127, EBAG9, SERPINE2, SLC12A5, FXR1, ARL2-SNX15, GPHRA, TMEM39A, IGF2BP3, ECPAS, AOPEP, POM121L2, ZHX1-C8orf76, CRELD1, TUBD1, RNASEK-C17orf49, CYP3A5, U2SURP, ALYREF, EPHA1, ZNF33A, TOB2, PCBP2,
UTP18, FBXO7, ECE2, RAB3IP, STX18, COG2, GRTP1, KIAA0319L, LUC7L3, RPL5, NOL12, ZNF624, MFAP3, DNTTIP1, IQCB1, SLC25A16, GPR3, HOMEZ, NKAIN4, MITF, AP3B1, TCEA1, TMEM41A, CABP1, YWHAZ,
DRC7, ATP5PF, CSDE1, DDX10, MYH10, TMCO1, CAPN5, ADH5, GDPD5, AMPD2, TXNL4A, CFAP95, YAE1, TDP2, ZNF670-ZNF695, IFT74, ALG11, SYS1, GTF2E1, TMEM51, KDM4B, MYO9B, EEPD1, EDRF1, TBX3,
SLC22A4, CCDC186, PTGR2, LACC1, GNPDA2, TTI1, AGGF1, CLTCL1, AGPS, RGS5, TMEM201, MPV17L2, TRAPPC10, BSCL2, BCL10, POLD2, NELFB, DEPDC4, RPL26, SLC27A5, CCN5, THUMPD3, INTS9, MRPL40, WDR4,
ANGEL2, C19orf73, KLHL22, TTC3, ITIH1, PARP8, COX6C, RPS6, SLC9A5, HNRNPA1, PFAS, RASA1, NGLY1, ATP6V1E1, RBM23, MISFA, PRDX2, TAF2, NDUFA13, PHF8, PPP2CA, SIRT4, SEZ6, RNF139, PANK2,
NOP58, CAB39, RPS3, CDCA3, PTOV1, FUNDC1, FICD, ARL14EP, C19orf12, FKBP9, SRRM5, SARM1, SCYL3, POLR2E, POLR1F, VIM, EAF1, OGT, EEF2KMT, OSBPL11, RPL38, KLHDC3, STAMBP, CPSF1, CCDC106,
TNFRSF10C, FBXO3, EOLA2, PUM2, SCAF1, RBM14, ANKRD42, GRPEL2, ZFP36L1, VRTN, MX1, TMBIM1, TRDMT1, MPI, UBXN2B, TRIM39, TIAL1, DCTN3, GMPPB, LNPK, UBALD1, TRIR, ZNF398, EIF6, GID8,
PPT1, KARS1, CFAP68, HSPA1B, CASKIN2, LIPT1, ZNF155, FZD5, RAP2A, CDC16, PAFAH1B2, SNX3, TOR1AIP2, ZNF280B, RNF7, AHNAK, CFAP298, ADPRM, HAMP, WDR19, MCM10, TENT4A, ST3GAL1, TBCCD1, NUCB2,
ADNP2, WDR53, MIEN1, PRCP, YJU2, ZW10, SNAPIN, SMARCC2, MAP3K21, ANKS1A, JPT1, H2BC14, GSTK1, LRP10, NPM3, LLGL2, YWHAQ, NBEAL2, ZNF557, TIMM13, WHR1, DDX39B, CCDC51, BRMS1, RBPJ,
UBA52, KLB, EFTUD2, DNAJC22, MARK4, MEF2A, HTRA2, CLYBL, ARIH2, ITPKC, GOLGA4, ZNF396, FBXO15, MED14, NABP2, TYW3, ATP5PB, OTUD3, ZNF268, TSLIG1, SLC10A3, TAGLN2, LRRC45, RPF2, TMEM38A,
POLR2K, ZNF837, NBN, PIDD1, KRIT1, FBXO46, RAD54L, AK3, C6orf136, SNX29, FKBP4, ZSCAN26, XRN1, CCDC92, NT5C3A, ACLY, PWP1, LSG1, AP2M1, EPN3, CEP131, DYNLT1, MARCHF6, SURF2, OSCAR,
PPM1G, DNAJB2, TRMT6, SH2B1, APOM, GANC, MASP1, CPEB4, PPP1R15B, DTX2, DIABLO, NDUFV2, AP2S1, TMEM106B, TPGS1, ZNF443, NUDC, G2E3, ZNF484, TARDBP, E2F6, ZNF771, CGB7, EIF2B2, PSME2,
STRA6, RPS19, GNS, TTC9C, PRICKLE4, GARIN5A, STRAP, TMT1B, RAD21L1, WRAP73, DDHD1, ID4, SEZ6L2, PGBD4, BRWD1, GSKIP, PAXX, NUDT5, SLC35B3, DUSP11, TIMELESS, KIF20A, CSNK1D, PLA2G15, ALDH1A2,
KLHL5, FBXO2, PHB1, XPO6, APH1B, CCDC148, ASF1B, ITGAD, ESYT1, TENT5A, NEURL4, PNO1, EGR1, IFRD2, NAT14, UBTD1, PTPN1, TGIF2, NPLOC4, MOSPD2, CTSB, KCTD16, TMEM230, NAGLU, CHD1,
ATP11A, COPS5, CALCOCO2, MAP3K8, PDCL3, PRUNE1, LTV1, RHOT2, ZNF184, PHF21A, UTP23, C20orf204, COX20, KCNC3, PPP3CA, ERBB3, MLST8, CDT1, ATP6V1G2-DDX39B, EIF2AK3, SNRPD3, POLL, ZMAT5, PNKD, UROS,
LRFN3, CPLANE1, SNRPD2, POLR1H, WDR75, RB1, MOCS1, ZNF567, GOLGA8B, DCAF15, CXorf58, CCDC150, BLOC1S6, TRIM45, ERI2, AAAS, ST3GAL4, ZNF628, SNX25, MFSD12, EPS8, INO80B, TFPI, ZSCAN29, TESK2,
EIF3A, ZNF784, ZNF703, ZNF569, DYNLT4, ATAD1, SACK1D, ANKRD13D, DMAP1, MAMSTR, BBS4, RANBP10, FCGR2A, BICD2, ZNF320, SLC25A1, FOXN3, ABCB8, BTRC, UTP14A, DOCK6, CCDC117, WDR93, WASHC5, PPM1A,
CLHC1, SLC35F5, COASY, ZNF256, VPS26C, RNF207, LRRC1, THAP3, EPB41, ZNF230, VSIR, BNIP2, CACTIN, EREG, CSNK1G1, ZNF76, MAP2K4, SSTR5, OSGIN1, DCAF1, PTPA, PRPSAP1, EMD, MED9, B4GALT7,
ITPR1, ACTN2, ACTN1, MLX, ZNF669, ADPGK, COG1, GALC, DCAF5, PRNP, NPC1, TAFA2, PLEKHA4, ERCC4, GSTA4, SLC31A1, ETFA, ADAMTSL5, PTEN, TTL, RFC4, SKOR1, FAM187A, TMEM109, PINX1,
POLR1B, PTGS1, REL, PDE6D, SECISBP2, FAM120AOS, ZNRF1, PIBF1, PTDSS1, PHLDB3, SMIM26, MID1IP1, TPRA1, MTIF2, PNPLA2, URB1, HNRNPLL, GDAP2, DISC1, SLC35E2A, TRAF7, PJVK, MAPK3, DXO, RPL24,
FUS, PEX19, SYMPK, JOSD2, SLC66A1, UBE2N, EIF5A, NAA30, PTCD3, SIRAL1, RPS16, ATG5, MCC, APOA1, FOSB, PTBP1, PSMB9, HNRNPU, U2AF1, KIF2C, ASGR2, POM121, HIF1A, SCN4B, LTBP4,
TATDN1, NFKBIB, NEDD8, IMMT, USP34, ZFP41, CNOT2, FERRY3, MAP2K6, SLC25A6, ALG2, SWT1, FBXO34, MTMR14, KRI1, KIFC1, NEDD1, TBC1D14, STK10, LCLAT1, SLC22A31, SMC2, RAB7A, ZFHX2, MED15,
ZNF431, PDLIM7, CALCOCO1, CNPPD1, FOXRED2, KCNH6, ZNF24, USP7, LNX2, AREL1, MKNK2, LDLRAP1, C16orf95, SLX4IP, ZNF865, VDAC1, TGIF2-RAB5IF, ZNF599, CYLD, NDUFB7, NDUFS1, RNF43, ANAPC10, ENDOG, PARG,
PHPT1, SLC17A9, CRHR1, TPRKB, TCEANC, SRGAP3, AATF, FAM219A, SCAF11, TRAK1, SLC49A4, HSP90AB1, ZKSCAN8, NUDCD3, DBI, CGN, NR2C1, TOGARAM1, MZF1, MYO1B, NUDCD1, TRIM23, CCZ1B, FAM193B, MON2,
DDX19B, SMG8, KRABD3, MAPK13, VPS51, ATXN2, XPOT, FAM227B, PIAS1, BPIFB2, KLHL9, MRPS18A, TKFC, KLHL23, EPS8L2, CCDC82, DNAJC18, ZNF570, KLHL28, ETFBKMT, GPATCH4, LCAT, FUBP1, ERP29, ZNF473,
TSSC4, STAR, PPP2R3B, RALY, FOXP3, CDC23, IFT52, CENPP, LAMTOR2, ZMIZ2, FANCB, VKORC1, GRK5, BANF1, XRN2, INTS5, HARS2, STK35, ACER2, ZNF608, SNRNP35, RPL29, ANKRD27, NKIRAS1, KIF1A,
ASPHD1, CAPN14, ZNF367, UEVLD, SNAI3, RPSA, CDK5RAP3, PAPOLA, CASP2, CYB5D1, ZNF682, SEMA3B, ZNF251, CWF19L1, POMP, ZNF442, LRRC10B, TEFM, SART1, NPC1L1, NCAM1, APOB, ABHD2, AKAP10, HDAC1,
RPS2, RNF141, ANKAR, ATXN7L3B, TMED5, POLR1G, ABHD17A, GINS1, RBPMS, FKBP1A, SRP72, YPEL1, MRFAP1, TIMMDC1, NKD1, RABAC1, SACS, NDUFAF4, BZW2, ZNF490, RPL35, PNPLA6, PHAX, ACTR1B, RTBDN,
RANGAP1, OTUB1, ZNF714, TIMM44, CCNYL1, KAT2A, SRP68, PIK3C3, EFCAB13, CLCN7, TSPAN4, NDUFA7, CARF, POLR1A, UNC5B, HEXB, PPP2R5B, TNRC6C, RIC8B, MAP1S, NARS1, CCDC107, ABHD16A, GTF2I, ATP5PD,
ARL5A, TBC1D8, HPS3, EFL1, TOMM20, NUAK1, ADO, IQGAP2, SPECC1L, MAGEF1, MRPS11, PCYOX1L, ZNF57, PUF60, ANKRD39, ZNF891, TTBK1, LRRC3, POLA2, RPS11, MRTO4, DAGLB, AHCTF1, GHITM, TAF10,
ZNF654, CNOT6L, DENND4C, CCT5, TMEM150B, ELK4, BPHL, UBE2T, CTSH, F7, OVCA2, LMAN2, MAPK14, TUBB3, ZNF74, MIA3, PSMC6, RTRAF, MAK16, ARFIP1, VASP, FBXO21, STX6, TELO2, ACVR2A,
SIRT5, CEP44, ARPC1A, NDRG3, PTRH1, HMGN1, SLC7A6, ARIH1, TBX2, C12orf57, TMTC4, MGST3, GET4, OLIG1, GCNT1, PLIN2, PDIA4, ALDH2, ACTB, SQOR, ZNF827, RPP38, PKD1L2, ABCC3, CREBBP,
PARL, CHST13, E2F3, PPP5D1P, CTTN, RANBP2, DENR, MECR, LIG1, GFI1B, GLIS3, MTX1, DCUN1D5, ADORA2A, INKA2, ZNF394, GPR107, PGAP3, MRPS18C, TXLNA, CAPN15, ZBTB10, AKAP9, MBD3L1, FLOT1,
AFF4, ZNF276, ATAD3B, KLHDC9, UBE2D2, THAP8, TRMT10B, METTL17, B4GALT3, RUBCN, ZNF528, VEPH1, COX5A, TGS1, KRT80, SENP8, ATP6V1D, ARL2BP, ITGA2B, NUFIP1, UBE2G2, DNAJC30, CKAP5, ZNF343, ARHGAP1,
BZW1, FBXL5, PSMD5, ATP13A1, JSRP1, MTPAP, SEC24A, HP1BP3, NUP155, MEGF8, ZNF354A, ARRB1, SEH1L, EIF3H, POMT1, MOCS3, IFI27L1, ZNF639, UBE2V2, FPGS, ASNS, ARRDC4, FASN, TMSB10, MORF4L1,
TBCEL, RAD17, PPP4R3A, ZUP1, SNRNP25, DPM1, ZNF202, FAM216A, ATP2A3, PRDM4, FRYL, PCNA, ZNF346, DHFR2, MIPEP, BAD, SPRED2, GHDC, HPD, PRKAG1, MSL3, ZSCAN12, COA3, TOP3B, PRMT2,
VPS13B, WBP2, BRPF1, KAT8, PPIL3, DOHH, ZDHHC3, TSR3, PRKCI, SLC39A1, APMAP, RFC5, IGSF3, TMEM138, FSIP1, RUNDC1, ZRANB2, FNBP1L, NAA40, TOX4, NUDT16, TSNAXIP1, PELP1, CFL2, GALNT8,
HDAC11, RPUSD2, ITSN2, EEF2, SPATA2L, ZC3H13, NDUFA12, USP16, GRWD1, HELZ2, DNM2, PAK1IP1, EMG1, SLC39A4, UBN2, SARS2, PATJ, RPS19BP1, RAET1G, PCMT1, ZNF420, DDX59, UGP2, SLC38A9, SYCE2,
LTA4H, ARMC6, PIGF, OTULIN, ALKBH3, INVS, ZDHHC6, NUP205, IFT54, PSMB1, METTL23, SKIDA1, WDR45, EXOC3, ZDHHC21, ZNF304, APOC3, CLDN7, NEIL2, KANSL3, MRPL28, USP33, ZNF573, NCBP2AS2, ZWINT,
SRA1, NAA16, KIFC2, PRDM11, ZBTB8B, NIPBL, ATG13, ATXN7L2, NRSN2, ZNF547, SERPINA6, RPS29, RGP1, SHANK2, CERT1, RIF1, ATE1, PPM1L, NAA60, UBQLN1, HPN, OGG1, AKT2, SAV1, ZFP90,
ZNF317, WDR74, RBM3, TFAP4, ZBTB20, PTRH2, IRAK1BP1, ARHGAP27, SH3BGRL2, ZBTB25, RAB30, ZMAT2, PSMB7, C20orf96, TUBB2B, HSF2BP, RDX, POLK, AHCY, ZNF770, NDUFA11, RASSF3, CHFR, FIP1L1, SPTLC2,
COX7C, C4BPB, PPP1R14B, ZWILCH, ZNF773, MAN1A1, CTSC
